Disease: Extrinsic allergic alveolitis
Species: Homo sapiens
Database: DisGeNET, all sources
UMLS: C0002390
Class: Disease or Syndrome

Score 0.3 or more (1):
- SOD2 (superoxide dismutase 2)

Score 0.1 to 0.3 (2):
- IL1B (interleukin 1 beta)
- IL13 (interleukin 13)

Score below 0.1, mostly text-mined (62):
TNF MUC5B CEL IFNG IL17A CXCL5 SLC27A5 PARP9 ALB AQP1 CD34 CHI3L1 FLT1 HLA-DRB1 TNC IL1A IL1RN IL2RA IL4 IL6 CXCL8 IL10 IL12A IL18 ISG20
ITGAE ITGAM KDR LGALS9 CXCL9 MMP2 PARN PDCD1 PSMB8 PSMB9 RASA1 REN S100A6 CCL8 CCL15 CCL17 CCL18 TAP1 TERC TERT VEGFA RGS6 ATP6AP2 POSTN MMRN1
CUL9 SEC14L2 NELFCD IL23A RTEL1 TLR9 TOLLIP PINK1 MMP28 IL33 MARCHF8 PLF
